Organism: Danio rerio
Source: Alliance of Genome Resources curated wild-type expression
Aspect: zebrafish anatomy

Genes expressed here (1):
- efnb2a (ephrin B2a): (Pharyngula:Prim-25, immunohistochemistry) PMID:26538650

Structure: commissure of the tract of the commissure of the caudal tuberculum
Commissure that is formed by a subset of TCPT axons that cross the midline in the diencephalon.  The TCPTc does not appear to cross with other commissures.  The initial crossing of the TCPTc occurs at approximately 36 hpf.
Identifier: ZFA:0005877
Synonyms: Commissure of the TCPT
Parent terms: is a diencephalic white matter
